Phenotype: resistance to chemicals: increased (ilicicolin H)
Species: Saccharomyces cerevisiae S288C
Database: Saccharomyces Genome Database phenotype annotations
Parent terms: is a resistance to chemicals: increased

Genes whose perturbation gives this phenotype (1):
- COB (cytochrome b): gain of function, classical genetics PMID:16987808
